# corpus callosum agenesis-intellectual disability-coloboma-micrognathia syndrome

Organism: Mus musculus
Source: Alliance of Genome Resources disease annotations
Evidence codes: IEA electronic annotation

A syndromic X-linked intellectual disability characterized by agenesis of the corpus callosum, intellectual disability, ocular coloboma, micrognathia, sensorineural hearing loss, skeletal anomalies, and short stature that has material basis in mutation in the IGBP1 gene on chromosome Xq13.1.

Associated genes (1):
- Igbp1 (immunoglobulin (CD79A) binding protein 1): implicated via orthology, IEA based on IGBP1 (Hsa)

Identifier: DOID:0060816
Synonyms: agenesis of corpus callosum with impaired intellectual development, ocular coloboma, and micrognathia; agenesis of corpus callosum with mental retardation, ocular coloboma and micrognathia; Graham-Cox syndrome; IGBP1-related condition; MENTAL RETARDATION, X-LINKED, SYNDROMIC 28; MRXS28
Parent terms: is a syndromic X-linked intellectual disability; is a coloboma; is a Agenesis of Corpus Callosum; is a Micrognathism
